# Neutrophil 17 Paul Et Al. 2015

Organism: Homo sapiens
Source: Enrichr library MAGNET 2023
Set type: genes differentially expressed in disease samples or models against controls
Resource: https://magnet-winterlab.herokuapp.com/

Genes (126):
- MOGS (mannosyl-oligosaccharide glucosidase)
- CDS1 (CDP-diacylglycerol synthase 1)
- NDUFV3 (NADH:ubiquinone oxidoreductase subunit V3)
- PGLYRP1 (peptidoglycan recognition protein 1)
- IDH2 (isocitrate dehydrogenase (NADP(+)) 2)
- KCNK6 (potassium two pore domain channel subfamily K member 6)
- CHST13 (carbohydrate sulfotransferase 13)
- ZNHIT1 (zinc finger HIT-type containing 1)
- NCF1 (neutrophil cytosolic factor 1)
- CELSR1 (cadherin EGF LAG seven-pass G-type receptor 1)
- KDELR2 (KDEL endoplasmic reticulum protein retention receptor 2)
- ATP6V0B (ATPase H+ transporting V0 subunit b)
- PTGR1 (prostaglandin reductase 1)
- TSC22D4 (TSC22 domain family member 4)
- XPC (XPC complex subunit, DNA damage recognition and repair factor)
- SUN2 (Sad1 and UNC84 domain containing 2)
- PROM1 (prominin 1)
- SORL1 (sortilin related receptor 1)
- GJB3 (gap junction protein beta 3)
- LCN2 (lipocalin 2)
- SLC28A2 (solute carrier family 28 member 2)
- LY9 (lymphocyte antigen 9)
- ZDHHC20 (zDHHC palmitoyltransferase 20)
- CKAP4 (cytoskeleton associated protein 4)
- EDEM2 (ER degradation enhancing alpha-mannosidase like protein 2)
- ADSS1 (adenylosuccinate synthase 1)
- FMNL3 (formin like 3)
- BAZ1A (bromodomain adjacent to zinc finger domain 1A)
- G0S2 (G0/G1 switch 2)
- DGAT2 (diacylglycerol O-acyltransferase 2)
- GPR84 (G protein-coupled receptor 84)
- TKT (transketolase)
- IFNGR1 (interferon gamma receptor 1)
- ETFB (electron transfer flavoprotein subunit beta)
- SGPP1 (sphingosine-1-phosphate phosphatase 1)
- TECR (trans-2,3-enoyl-CoA reductase)
- TREM1 (triggering receptor expressed on myeloid cells 1)
- HP (haptoglobin)
- KRTCAP2 (keratinocyte associated protein 2)
- ITGAM (integrin subunit alpha M)
- C3 (complement C3)
- EDF1 (endothelial differentiation related factor 1)
- RHOU (ras homolog family member U)
- LRG1 (leucine rich alpha-2-glycoprotein 1)
- PIGQ (phosphatidylinositol glycan anchor biosynthesis class Q)
- ALAS1 (5'-aminolevulinate synthase 1)
- FKBP2 (FKBP prolyl isomerase 2)
- OXR1 (oxidation resistance 1)
- TNFRSF1A (TNF receptor superfamily member 1A)
- FHIP1B (FHF complex subunit HOOK interacting protein 1B)
- KCNK12 (potassium two pore domain channel subfamily K member 12)
- PTPRU (protein tyrosine phosphatase receptor type U)
- ARPC1B (actin related protein 2/3 complex subunit 1B)
- TM7SF3 (transmembrane 7 superfamily member 3)
- GSR (glutathione-disulfide reductase)
- CTSG (cathepsin G)
- CSF2RA (colony stimulating factor 2 receptor subunit alpha)
- SNRPA1 (small nuclear ribonucleoprotein polypeptide A')
- LRP1 (LDL receptor related protein 1)
- CCT7 (chaperonin containing TCP1 subunit 7)
- ERP29 (endoplasmic reticulum protein 29)
- GNG11 (G protein subunit gamma 11)
- SEC61B (SEC61 translocon subunit beta)
- HM13 (histocompatibility minor 13)
- TNFRSF1B (TNF receptor superfamily member 1B)
- MANF (mesencephalic astrocyte derived neurotrophic factor)
- PLOD3 (procollagen-lysine,2-oxoglutarate 5-dioxygenase 3)
- LSM2 (LSM2 homolog, U6 small nuclear RNA and mRNA degradation associated)
- PRTN3 (proteinase 3)
- LMAN2 (lectin, mannose binding 2)
- GPC1 (glypican 1)
- LARP1 (La ribonucleoprotein 1, translational regulator)
- MRPL34 (mitochondrial ribosomal protein L34)
- SNX18 (sorting nexin 18)
- CYBB (cytochrome b-245 beta chain)
- VCAM1 (vascular cell adhesion molecule 1)
- FKBP11 (FKBP prolyl isomerase 11)
- B4GALT6 (beta-1,4-galactosyltransferase 6)
- B4GALNT1 (beta-1,4-N-acetyl-galactosaminyltransferase 1)
- LBP (lipopolysaccharide binding protein)
- CSF3R (colony stimulating factor 3 receptor)
- NCAM1 (neural cell adhesion molecule 1)
- CHD7 (chromodomain helicase DNA binding protein 7)
- GSTM1 (glutathione S-transferase mu 1)
- DNAJB11 (DnaJ heat shock protein family (Hsp40) member B11)
- CLDN15 (claudin 15)
- S100A8 (S100 calcium binding protein A8)
- SIRPA (signal regulatory protein alpha)
- GFI1 (growth factor independent 1 transcriptional repressor)
- SCNN1A (sodium channel epithelial 1 subunit alpha)
- GNAI2 (G protein subunit alpha i2)
- GDA (guanine deaminase)
- LRP5 (LDL receptor related protein 5)
- PRSS16 (serine protease 16)
- DDOST (dolichyl-diphosphooligosaccharide--protein glycosyltransferase non-catalytic subunit)
- PRDX5 (peroxiredoxin 5)
- MOGAT2 (monoacylglycerol O-acyltransferase 2)
- RPIA (ribose 5-phosphate isomerase A)
- MPO (myeloperoxidase)
- OGFRL1 (opioid growth factor receptor like 1)
- CAPNS1 (calpain small subunit 1)
- PNPLA2 (patatin like domain 2, triacylglycerol lipase)
- DMKN (dermokine)
- CD14 (CD14 molecule)
- MAP2K2 (mitogen-activated protein kinase kinase 2)
- DDX46 (DEAD-box helicase 46)
- S100A9 (S100 calcium binding protein A9)
- EMILIN1 (elastin microfibril interfacer 1)
- NRG2 (neuregulin 2)
- GPX3 (glutathione peroxidase 3)
- ELANE (elastase, neutrophil expressed)
- ACTN1 (actinin alpha 1)
- GALNS (galactosamine (N-acetyl)-6-sulfatase)
- IMPDH1 (inosine monophosphate dehydrogenase 1)
- P4HB (prolyl 4-hydroxylase subunit beta)
- PGD (phosphogluconate dehydrogenase)
- JDP2 (Jun dimerization protein 2)
- FAM20C (FAM20C golgi associated secretory pathway kinase)
- RDH12 (retinol dehydrogenase 12)
- MAPKAPK3 (MAPK activated protein kinase 3)
- EIF4G1 (eukaryotic translation initiation factor 4 gamma 1)
- SSR2 (signal sequence receptor subunit 2)
- RPS6KA1 (ribosomal protein S6 kinase A1)
- ANAPC13 (anaphase promoting complex subunit 13)
- HK3 (hexokinase 3)
- MAN1C1 (mannosidase alpha class 1C member 1)
